abducens motor nucleus
Danio rerio, ZFIN single-gene phenotypes, by affected structure or process

Hindbrain motor nucleus which is the origin of motor axons of cranial nerve VI. From Neuroanatomy of the Zebrafish Brain.

Identifier: ZFA:0000713
Synonyms: abducens motor nuclei; abducens nucleus; motor nucleus VI; nVI
Parent terms: is a hindbrain nucleus; part of medulla oblongata
Aspect: zebrafish anatomy

Genes whose perturbation gives this phenotype (8):
- disp1 (dispatched RND transporter family member 1): (absent) disp1<tm15a/tm15a> ZDB-PUB-970210-11; (absent) disp1<tf18b/tf18b> ZDB-PUB-970210-11; (absent) disp1<ty60/ty60> ZDB-PUB-970210-11; 1 more
- dscaml1 (DS cell adhesion molecule like 1): (neuromuscular process latency) dscaml1<vt1/vt1>; jf5Tg ZDB-PUB-191108-5
- epha4a (eph receptor A4a): (fused with abducens motor nucleus) WT + MO1-epha4a ZDB-PUB-050404-4; (adjacent to abducens motor nucleus) WT + MO1-epha4a ZDB-PUB-050404-4
- gli1 (GLI family zinc finger 1): (absent) gli1<te370a/te370a> ZDB-PUB-990525-4; (absent) gli1<tm276b/tm276b> ZDB-PUB-970210-11; (absent) gli1<ts269/ts269> ZDB-PUB-970210-11; 1 more
- gli2b (GLI family zinc finger 2b): (aplastic) WT + MO1-gli2b ZDB-PUB-071210-37
- mafba (MAF bZIP transcription factor Ba): (absent) mafba<b337/b337> (AB) ZDB-PUB-970127-5
- pcdh17 (protocadherin 17): (axon guidance process quality) pcdh17<nkz2/+>; nkmnr2bhsga14Tg; nkuasgfp1aTg ZDB-PUB-180809-8; (axon extension decreased occurrence) pcdh17<nkz2/+>; nkmnr2bhsga14Tg; nkuasgfp1aTg ZDB-PUB-180809-8; (neuronal cell body mislocalised dorsally) pcdh17<nkz2/nkz2>; nkmnr2bhsga14Tg; nkuasgfp1aTg ZDB-PUB-180809-8; 2 more
- prdm12b (PR domain containing 12b): (has fewer parts of type abducens motor nucleus motor neuron) WT + MO1-prdm12b ZDB-PUB-140513-348
